ribonuclease activity (GO:0004540)
Caenorhabditis elegans, WormEnrichr library GO Molecular Function AutoRIF

Set type: genes linked to the term through PubMed papers that mention both

Genes (55):
- sdn-1 (Syndecan;putative syndecan)
- crn-4 (3'-5' exonuclease crn-4)
- rde-1 (Piwi domain-containing protein)
- mes-4 (Histone-lysine N-methyltransferase mes-4)
- crn-5 (Exosome complex component RRP46 homolog)
- dcs-1 (5'-(N(7)-methyl 5'-triphosphoguanosine)-;m7GpppX diphosphatase)
- panl-2 (PolyA-specific ribonuclease subunit panl-2)
- nhl-2 (B box-type domain-containing protein)
- gld-2 (Poly(A) RNA polymerase gld-2;polynucleotide adenylyltransferase)
- rde-4 (DRBM domain-containing protein)
- xrn-1 (5'-3' exoribonuclease 1)
- crn-6 (Cell death-related nuclease 6)
- lit-1 (Serine/threonine kinase NLK)
- ain-1 (ALG-1 INteracting protein)
- crn-7 (Cell-death-related nuclease 7)
- ain-2 (ALG-1)
- eef-1A.2 (Elongation factor 1-alpha)
- pash-1 (DRBM domain-containing protein)
- sqst-1 (ZZ-type domain-containing protein)
- pup-2 (PAP-associated domain-containing protein)
- wrm-1 (Armadillo repeat-containing protein wrm-1)
- ccr-4 (poly(A)-specific ribonuclease)
- parn-1 (3'-5' exoribonuclease parn-1)
- ergo-1 (Piwi domain-containing protein;Piwi-like protein ergo-1)
- lin-46 (MoeA N-terminal and linker domain-containing protein)
- lin-28 (Protein lin-28)
- cog-1 (Homeobox domain-containing protein)
- hrde-1 (Argonaute protein hrde-1)
- gld-1 (Female germline-specific tumor suppressor gld-1)
- daf-16 (Forkhead box protein O)
- cgh-1 (ATP-dependent RNA helicase cgh-1)
- alg-1 (Protein argonaute-1)
- henn-1 (Small RNA 2'-O-methyltransferase)
- xrn-2 (5'-3' exoribonuclease 2 homolog)
- F15E6.3 (Glycine-rich cell wall structural protein)
- nuc-1 (Deoxyribonuclease-2)
- gfl-1 (YEATS domain-containing protein)
- dom-3 (Decapping nuclease dom-3)
- ccf-1 (CCR4-NOT transcription complex subunit 7)
- mom-4 (Mitogen-activated protein kinase kinase kinase mom-4)
- txl-1 (Thioredoxin-like protein)
- hbl-1 (C2H2-type domain-containing protein;Hunchback-like protein)
- parn-2 (Target of EGR1 protein 1)
- let-60 (Ras protein let-60)
- fbf-1 (Fem-3 mRNA-binding factor 1)
- paxt-1 (Partner of xrn-2 protein 1)
- rde-8 (RNase NYN domain-containing protein)
- mut-7 (Exonuclease mut-7)
- let-711 (CCR4-NOT transcription complex subunit let-711)
- alg-2 (Protein argonaute-1)
- lin-14 (Protein lin-14)
- daf-2 (Insulin-like receptor subunit beta;Protein kinase domain-containing protein;receptor protein-tyrosine kinase)
- png-1 (Peptide-N(4)-(N-acetyl-beta-glucosaminyl)asparagine amidase)
- rde-2 (CABIT domain-containing protein;SH2 domain-containing protein)
- rrf-1 (RNA-directed RNA polymerase)
